MP:0000579 abnormal nail morphology
Mus musculus, Enrichr library MGI Mammalian Phenotype 2017

Set type: genes associated with a phenotype

Genes (16):
- Foxn1 (forkhead box N1)
- Sema3f (sema domain, immunoglobulin domain (Ig), short basic domain, secreted, (semaphorin) 3F)
- Col7a1 (collagen, type VII, alpha 1)
- Cd5l (CD5 antigen-like)
- Itgb4 (integrin beta 4)
- Rspo2 (R-spondin 2)
- Gli3 (GLI-Kruppel family member GLI3)
- Cast (calpastatin)
- Mks1 (MKS transition zone complex subunit 1)
- Prom2 (prominin 2)
- Krt75 (keratin 75)
- Dnase1l2 (deoxyribonuclease 1-like 2)
- Sgip1 (SH3-domain GRB2-like (endophilin) interacting protein 1)
- Pot1b (protection of telomeres 1B)
- Egfr (epidermal growth factor receptor)
- Msx2 (msh homeobox 2)
